Organism: Homo sapiens
Source: Enrichr library Elsevier Pathway Collection
Set type: genes taking part in a curated pathway
Resource: http://www.transgene.ru/disease-pathways/

Genes (25):
AKT1S1, BNIP3, CAB39, DDIT4, DDIT4L, EGLN1, EIF4E, EIF4EBP1, GCK, HIF1A, MLST8, MTOR, PML, RHEB, RPS6, RPS6KB1, RPTOR, SIRT1, SLC2A4, STK11, STK11IP, STRADA, TSC1, TSC2, VHL

Gene set: Hypoxia Inhibits mTOR Signaling
